Organism: Homo sapiens
Source: ChEA3 tissue library, lung
Content: genes co-expressed with the factor in samples of this tissue

Co-expressed genes (300):
HILPDA, WBP11P1, RP11-263C16.2, AC068724.1, CCL20, RP11-640N20.1, NFKBIE, TIMM9P2, AC006987.6, SSU72P1, RP11-815I22.1, AC144838.2, TRAJ49, RP1-161C16.1, NUTF2P8, ST13P21, AC010894.4, RP3-466I7.1, RPL23P2, CTD-2158P22.4, AP003385.2, RPL23AP90, AHCYP5, RP11-101K23.1, RAB9A,
CTBP2P6, PGLYRP2, RPS3AP4, CCL15, RPL5P6, AC007395.4, RPS2P2, PIM2, CHST7, PABPC1P10, PRPF38AP2, CCL23, RP11-419N10.5, SCB-64M4.1, SH2B2, SAP30, TRGJ1, TRGJ2, DDX50P2, GPR84, TNFRSF18, RBBP4P4, RPL5P22, CTBP2P4, HLA-T,
RPL17P25, PAX2, CLLU1-AS1, HMGB1P5, CH507-236L23.2, CH507-338C24.2, RP1-140J1.4, SLAMF9, AF165138.7, TBC1D3JP, DDT, RP11-959F10.5, RBBP4P5, PILRA, TXNL4A, IL4I1, CSF2, EMC7, HSP90AB2P, TNFSF9, AC125232.1, RP1-131F15.2, GPS2, TRBJ1-3, SEPTIN7P7,
IRGC, SUMO2P3, FBXL15, MEP1AP4, CBX1P5, SLC25A5P9, IGKV3OR22-2, DUTP4, KLF8P1, RP11-51E20.1, AC110754.3, GOLGA2P6, OR4K5, AC115115.4, RELB, SUSD1, RP11-364B6.2, OTUD5, CMTM3, RP5-964H19.2, RP11-558F24.2, CST8, DMRTB1, RPL6P21, RP11-1252D15.1,
KYNUP3, CHTOP, MAP3K8, ZNF602P, RP11-552F3.12, RPL29P2, UBOX5, ACTG1P16, TPI1, RPL21P13, UBA52P5, FTH1, ACTG1P4, RP1-249H1.3, PARP4P3, EPO, HMGB1P20, RBP7, ADPGK, CTB-47B11.1, SLC29A4P1, GPATCH4, RHBDF2, RP11-65E22.2, NPM1P17,
SEPTIN7P8, FCER1G, LSP1P3, NINJ1, IRAK2, COQ2, RPL23AP22, MTND5P28, RP11-170N16.1, RPS19P3, HMGB1P19, STK24P1, MED30, CKS1BP3, RP11-90H3.2, CCT7P1, FAM197Y9, AC140725.8, AC009022.1, PFN1P1, SEC61A2, LAMB4, RPL30P7, TRBJ1-5, ZNF807P,
NRF1, CENPUP2, SHKBP1, TRBV25-1, TMEM38B, SERPINE3, POU5F1P5, CCR7, LCE1B, IL2RA, WI2-1896O14.1, PLIN2, NMB, ABCA11P, TNFAIP6, RP11-16E18.1, TOMM40, TRAJ45, TOX4P1, BOD1L2, NCF1C, ZNF705D, RP11-232L2.1, RP11-700P18.2, P4HA1,
TTF2, MT1G, GNA15, PRMT9, RNASEK, CBX3P9, RP11-302B13.1, ADORA2A, RP11-527L4.9, IL22, RPL5P29, LMX1A, RPL5P25, ZNF30, ARX, ACOT4, RP11-172F4.2, TRDJ1, LTA, NOP10, TMEM120A, GPATCH3, SLC71A1, B4GALT2, CLPP,
UBQLN2, FAM89A, SNRNP27, IL27, CNPY3, HMGB1P11, SELENOS, CD300A, CH507-42P11.1, IL10RB, CTC-308K20.4, AC079807.3, DNAJB9, EIF1B, SMIM10L1, NCF1, RASL10A, AC092638.2, ALG2, HNRNPCP7, AKR1D1, SLC2A3, RIPK2, RPL7AP26, IPO8P1,
TECTB, UXT, RFXAP, C8orf44-SGK3, CACNG3, BCL3, CHMP2B, TRBJ1-2, EIF4HP1, JAKMIP2, RPS6P21, GSPT1, TMEM203, TNFRSF4, TREX1, GPI, H3P12, TUBB3P1, UBE2E2, IL2, CSPG5, POMGNT2, IRF8, EIF4EP2, WARS1P1,
EEF1A1P13, SRRM3, RP11-61N20.3, GCHFR, SLC6A12, TIFA, AC104306.1, ADPRM, SLC2A6, IGLV3-30, RP11-574F21.3, ORAI1, CREM, NR1H2, TMEM53, CTC-559E9.6, RPL5P5, RP11-766H1.1, CHCHD1, CTU1, HAUS2, SNRPCP3, RP11-603J24.9, CD300C, NFU1,
LRRC63, OSTCP5, SLC61A1, DHRS13, RP11-638L3.4, ETV7, RECQL, UBTFL11, GBE1, NFKB1, AC002310.17, NCLN, IFNGR2, RP11-1348G14.1, SELENOK, PRR9, RP5-862P8.3, MT1F, NRBF2P4, GJA1P1, BLOC1S4, THAP11, RP11-425L10.1, RSL24D1P9, RP11-713C19.2

Transcription factor: BATF3 (basic leucine zipper ATF-like transcription factor 3)
